Set: TG(22:1(13Z)/22:5(7Z,10Z,13Z,16Z,19Z)/20:3n6)
Species: Homo sapiens
Database: Harmonizome dataset HMDB Metabolites of Enzymes
Link: http://www.hmdb.ca/metabolites/HMDB51872
Set type: metabolite
Association: protein-metabolite associations by manual literature curation
Measurement: association by literature curation

Genes (34):
- APOA1 (apolipoprotein A1)
- APOA4 (apolipoprotein A4)
- APOA5 (apolipoprotein A5)
- APOB (apolipoprotein B)
- APOC3 (apolipoprotein C3)
- APOE (apolipoprotein E)
- CD36 (CD36 molecule (CD36 blood group))
- CEL (carboxyl ester lipase)
- CES1 (carboxylesterase 1)
- CETP (cholesteryl ester transfer protein)
- CPT1A (carnitine palmitoyltransferase 1A)
- CPT1B (carnitine palmitoyltransferase 1B)
- CPT2 (carnitine palmitoyltransferase 2)
- DGAT1 (diacylglycerol O-acyltransferase 1)
- DGAT2 (diacylglycerol O-acyltransferase 2)
- LIPA (lipase A, lysosomal acid type)
- LIPC (lipase C, hepatic type)
- LIPE (lipase E, hormone sensitive type)
- LIPF (lipase F, gastric type)
- LIPG (lipase G, endothelial type)
- LPL (lipoprotein lipase)
- MGLL (monoglyceride lipase)
- MOGAT1 (monoacylglycerol O-acyltransferase 1)
- MOGAT2 (monoacylglycerol O-acyltransferase 2)
- MOGAT3 (monoacylglycerol O-acyltransferase 3)
- MTTP (microsomal triglyceride transfer protein)
- P4HB (prolyl 4-hydroxylase subunit beta)
- PLB1 (phospholipase B1)
- PNLIP (pancreatic lipase)
- PNLIPRP1 (pancreatic lipase related protein 1)
- PNLIPRP2 (pancreatic lipase related protein 2 (gene/pseudogene))
- PNPLA3 (patatin like domain 3, 1-acylglycerol-3-phosphate O-acyltransferase)
- PNPLA4 (patatin like domain 4, phospholipase and triacylglycerol lipase)
- SLC27A1 (solute carrier family 27 member 1)
